Organism: Homo sapiens
Source: miEAA, GO Annotations indirect mature

microRNAs (1):
hsa-miR-26b-5p

microRNA set: interleukin-33 binding (GO:0002113)
